Organism: Mus musculus
Source: Alliance of Genome Resources curated wild-type expression
Aspect: anatomical structure

Genes expressed here (50):
- Nr2f1 (nuclear receptor subfamily 2, group F, member 1): (TS21, immunohistochemistry) PMID:15548577
- Ntn1 (netrin 1): (TS21, RNA in situ) PMID:9362464; (TS22, RNA in situ) PMID:10908620
- Npy (neuropeptide Y): (TS22, immunohistochemistry) PMID:23022035
- Lhx6 (LIM homeobox protein 6): (TS22, immunohistochemistry) PMID:23022035
- Cdkn1b (cyclin dependent kinase inhibitor 1B): (TS20, RNA in situ) PMID:23022035; (TS22, immunohistochemistry) PMID:23022035
- Nr2f2 (nuclear receptor subfamily 2, group F, member 2): (TS21, immunohistochemistry) PMID:22791192
- Sst (somatostatin): (TS22, immunohistochemistry) PMID:23022035
- Glcci1 (glucocorticoid induced transcript 1): (TS21, RNA in situ) PMID:28744915
- Dlx2 (distal-less homeobox 2): (TS22, RNA in situ) PMID:10342446; (TS20, knock-in reporter) PMID:11060228; 4 more
- Dlx1 (distal-less homeobox 1): (TS22, RNA in situ) PMID:20436929; (TS24, immunohistochemistry) PMID:17259176; 1 more
- Wnt7b (WNT family member 7B): (TS20, RNA in situ) PMID:35377797; (TS20, RNA in situ) PMID:35175194
- Cenpf (centromere protein F): (TS20, RNA in situ) PMID:35175194
- Ascl1 (achaete-scute family bHLH transcription factor 1): (TS21, RNA in situ) PMID:10101124; (TS20, RNA in situ) PMID:35377797; 3 more
- Bcan (brevican): (TS20, RNA in situ) PMID:35175194
- Mki67 (antigen identified by monoclonal antibody Ki 67): (TS21, immunohistochemistry) PMID:15280216; (TS24, immunohistochemistry) PMID:15280216
- Fabp7 (fatty acid binding protein 7, brain): (TS20, RNA in situ) PMID:35175194; (TS22, immunohistochemistry) PMID:35175194
- Rest (RE1-silencing transcription factor): (TS20, RNA in situ) PMID:35377797
- Cdh8 (cadherin 8): (TS20, RNA in situ) PMID:9022055
- Prc1 (protein regulator of cytokinesis 1): (TS20, RNA in situ) PMID:35175194
- Id3 (inhibitor of DNA binding 3): (TS20, RNA in situ) PMID:35377797
- Fgfr3 (fibroblast growth factor receptor 3): (TS20, RNA in situ) PMID:35175194
- Id4 (inhibitor of DNA binding 4): (TS20, RNA in situ) PMID:35175194; (TS20, RNA in situ) PMID:35377797; 1 more
- Ccnd2 (cyclin D2): (TS22, immunohistochemistry) PMID:16627858; (TS20, immunohistochemistry) PMID:16627858
- Hes5 (hes family bHLH transcription factor 5): (TS20, RNA in situ) PMID:35377797
- Olig2 (oligodendrocyte transcription factor 2): (TS22, RNA in situ) PMID:11091082; (TS20, RNA in situ) PMID:12837627; 3 more
- Asb4 (ankyrin repeat and SOCS box-containing 4): (TS20, RNA in situ) PMID:35175194
- Ccnd1 (cyclin D1): (TS22, immunohistochemistry) PMID:16627858; (TS20, immunohistochemistry) PMID:16627858
- Nes (nestin): (TS20, RNA in situ) PMID:35175194
- Dlx6os1 (distal-less homeobox 6, opposite strand 1): (TS22, RNA in situ) PMID:15376329
- Pitrm1 (pitrilysin metallepetidase 1): (TS20, RNA in situ) PMID:19877269; (TS23, RNA in situ) PMID:19877269
- Gsx2 (GS homeobox 2): (TS20, immunohistochemistry) PMID:11003836; (TS20, RNA in situ) PMID:35377797; 1 more
- Nkx2-1 (NK2 homeobox 1): (TS21, RNA in situ) PMID:17804629
- Epha4 (Eph receptor A4): (TS24, RNA in situ) PMID:24381199; (TS22, RNA in situ) PMID:24381199; 2 more
- Dact1 (dishevelled-binding antagonist of beta-catenin 1): (TS22, RNA in situ) PMID:16881060
- Calb1 (calbindin 1): (TS22, immunohistochemistry) PMID:23022035
- Pkdcc (protein kinase domain containing, cytoplasmic): (TS20, RNA in situ) PMID:35175194
- Srcin1 (SRC kinase signaling inhibitor 1): (TS20, immunohistochemistry) PMID:29161354
- Hes1 (hes family bHLH transcription factor 1): (TS20, RNA in situ) PMID:35377797
- Ednrb (endothelin receptor type B): (TS20, RNA in situ) PMID:35175194
- Lhx2 (LIM homeobox protein 2): (TS20, RNA in situ) PMID:35377797; (TS21, RNA in situ) PMID:17804629
- Efna5 (ephrin A5): (TS21, RNA in situ) PMID:18662335; (TS23, RNA in situ) PMID:18662335
- Nrarp (Notch-regulated ankyrin repeat protein): (TS20, RNA in situ) PMID:35175194
- Epop (elongin BC and polycomb repressive complex 2 associated protein): (TS20, RNA in situ) PMID:23180766
- Rnf20 (ring finger protein 20): (TS20, immunohistochemistry) PMID:24553946
- Ube2c (ubiquitin-conjugating enzyme E2C): (TS20, RNA in situ) PMID:35175194
- Nkx6-2 (NK6 homeobox 2): (TS20, immunohistochemistry) PMID:14627641
- Aif1 (allograft inflammatory factor 1): (TS22, immunohistochemistry) PMID:40770097; (TS24, immunohistochemistry) PMID:40770097
- Lhx8 (LIM homeobox protein 8): (TS21, RNA in situ) PMID:17804629
- Ttyh1 (tweety family member 1): (TS20, RNA in situ) PMID:35377797
- Mbip (MAP3K12 binding inhibitory protein 1): (TS22, RNA in situ) PMID:18799682; (TS20, RNA in situ) PMID:18799682

Structure: medial ganglionic eminence ventricular zone
Identifier: EMAPA:38310
Parent terms: is a ganglionic eminence ventricular zone; part of medial ganglionic eminence
